Organism: Mus musculus
Source: CellMarker 2.0
Tissue: Esophagus
Condition: normal

Marker genes (1):
- Cd24a (CD24a antigen): experiment (PMID 25897018)

Cell type: Oesophageal stem cell, Esophagus
Cell Ontology: CL:0000034
Papers: Identification and genetic manipulation of human and mouse oesophageal stem cells. Gut 2015 (PMID 25897018)
